Organism: Homo sapiens
Source: DSigDB
Evidence: text mining of abstracts

Genes named with it (1):
- PHETA1 (PH domain containing endocytic trafficking adaptor 1): PMID 19475425, 20542423, 23529033, 23202292, 21872768, 22113024

Compound: triacetin
